Organism: Danio rerio
Source: Gene Ontology annotations
Aspect: molecular function
Evidence codes: IEA electronic annotation; ISS sequence or structural similarity

Genes annotated directly (2):
- hsd17b12b (hydroxysteroid 17-beta dehydrogenase 12b): enables, IEA; ISS
- hsd17b12a (hydroxysteroid 17-beta dehydrogenase 12a): enables, IEA; ISS

GO term: very-long-chain 3-oxoacyl-CoA reductase activity
Catalysis of the reaction: a very-long-chain (3R)-3-hydroxyacyl-CoA + NADP+ = a very-long-chain 3-oxoacyl-CoA + H+ + NADPH. This reaction is the second (reduction) step of the four-step fatty acid elongation cycle in the endoplasmic reticulum that extends fatty acids of C-16 or longer with an additional 2-C unit.
Identifier: GO:0141040
Parent terms: is a oxidoreductase activity, acting on the CH-OH group of donors, NAD or NADP as acceptor
